# autosomal recessive nonsyndromic deafness 37

Organism: Danio rerio
Source: Alliance of Genome Resources disease annotations
Evidence codes: IEA electronic annotation

An autosomal recessive nonsyndromic deafness that is characterized by prelingual onset and has material basis in mutation in the MYO6 gene on chromosome 6q14.

Associated genes (2):
- myo6a (myosin VIa): implicated via orthology, IEA based on MYO6 (Hsa), Myo6 (Mmu)
- myo6b (myosin VIb): implicated via orthology, IEA based on MYO6 (Hsa), Myo6 (Mmu)

Identifier: DOID:0110495
Synonyms: autosomal recessive deafness 37; AUTOSOMAL RECESSIVE NONSYNDROMIC HEARING LOSS 37; DFNB37
Parent terms: is a autosomal recessive nonsyndromic deafness
